Organism: Homo sapiens
Source: MSigDB 2026.2.Hs, GO biological process

Members (5):
- SLC39A8 (solute carrier family 39 member 8)
- SLC30A5 (solute carrier family 30 member 5)
- SLC41A2 (solute carrier family 41 member 2)
- SLC11A2 (solute carrier family 11 member 2)
- MMGT1 (membrane magnesium transporter 1)

Gene list: GOBP_COBALT_ION_TRANSPORT
cobalt ion transport
Exact source: GO:0006824
